microRNA set: ENTPD4
Species: Homo sapiens
Database: miEAA, NPInter mature

microRNAs (81):
hsa-miR-101-3p, hsa-miR-106a-3p, hsa-miR-106b-3p, hsa-miR-1185-5p, hsa-miR-1244, hsa-miR-1261, hsa-miR-129-2-3p, hsa-miR-1303, hsa-miR-139-3p, hsa-miR-144-3p, hsa-miR-15b-3p, hsa-miR-17-3p, hsa-miR-181a-2-3p, hsa-miR-182-3p, hsa-miR-1827, hsa-miR-186-3p, hsa-miR-194-5p, hsa-miR-19a-3p, hsa-miR-19b-1-5p, hsa-miR-19b-2-5p, hsa-miR-205-3p, hsa-miR-2052, hsa-miR-20a-3p, hsa-miR-20b-3p, hsa-miR-216a-3p,
hsa-miR-218-1-3p, hsa-miR-218-2-3p, hsa-miR-224-3p, hsa-miR-299-3p, hsa-miR-29b-2-5p, hsa-miR-302c-3p, hsa-miR-3123, hsa-miR-3133, hsa-miR-3143, hsa-miR-3159, hsa-miR-3168, hsa-miR-32-3p, hsa-miR-3201, hsa-miR-323a-3p, hsa-miR-34a-3p, hsa-miR-34b-3p, hsa-miR-34c-3p, hsa-miR-372-3p, hsa-miR-4269, hsa-miR-4270, hsa-miR-4282, hsa-miR-449a, hsa-miR-449b-3p, hsa-miR-449c-3p, hsa-miR-450b-3p,
hsa-miR-492, hsa-miR-494-3p, hsa-miR-507, hsa-miR-513a-3p, hsa-miR-518a-3p, hsa-miR-519a-3p, hsa-miR-519b-3p, hsa-miR-519c-3p, hsa-miR-519d-3p, hsa-miR-520d-3p, hsa-miR-520g-3p, hsa-miR-520h, hsa-miR-522-3p, hsa-miR-524-3p, hsa-miR-526b-3p, hsa-miR-527, hsa-miR-543, hsa-miR-545-3p, hsa-miR-548c-3p, hsa-miR-557, hsa-miR-570-3p, hsa-miR-583, hsa-miR-584-5p, hsa-miR-629-3p, hsa-miR-631,
hsa-miR-659-3p, hsa-miR-802, hsa-miR-877-3p, hsa-miR-888-3p, hsa-miR-93-3p, hsa-miR-940
